Organism: Mus musculus
Source: Alliance of Genome Resources curated wild-type expression
Aspect: anatomical structure

Genes expressed here (5):
- Adgre1 (adhesion G protein-coupled receptor E1): (TS28, immunohistochemistry) PMID:31768046
- Fmod (fibromodulin): (TS28, immunohistochemistry) PMID:31768046
- Tppp3 (tubulin polymerization-promoting protein family member 3): (TS28, knock-in reporter) PMID:31768046; (TS28, immunohistochemistry) PMID:31768046
- Pecam1 (platelet/endothelial cell adhesion molecule 1): (TS28, immunohistochemistry) PMID:31768046
- Pdgfra (platelet derived growth factor receptor, alpha polypeptide): (TS28, immunohistochemistry) PMID:31768046

Structure: knee connective tissue
Identifier: EMAPA:37326
Parent terms: is a leg connective tissue; part of knee
